GO term: nerve growth factor receptor activity
Species: Canis lupus familiaris
Database: Gene Ontology annotations
Description: Combining with nerve growth factor (NGF), to prevent apoptosis in neurons and promote nerve growth, or to initiate a change in cell activity.
Identifier: GO:0010465
Synonyms: beta-nerve growth factor receptor activity; NGF receptor activity
Parent terms: is a neurotrophin receptor activity
Aspect: molecular function
Evidence codes: IEA electronic annotation

Genes annotated directly (1):
- NTRK1 (neurotrophic receptor tyrosine kinase 1): enables, IEA
